GO term: keratinocyte activation
Species: Sus scrofa
Database: Gene Ontology annotations
Description: A change in the morphology or behavior of a keratinocyte resulting from exposure to an activating factor such as a cellular or soluble ligand. Upon activation, keratinocytes become migratory and hyperproliferative, and produce growth factors and cytokines.
Identifier: GO:0032980
Parent terms: is a cell activation
Aspect: biological process
Evidence codes: IEA electronic annotation

Genes annotated directly (3):
- CRNN (cornulin): involved in, IEA
- KRT2 (keratin 2): involved in, IEA
- NFKBIZ (NFKB inhibitor zeta): involved in, IEA
